Organism: Homo sapiens
Source: Harmonizome dataset GeneRIF Biological Term Annotations
Set type: biological term
Association: gene-biological term associations from literature-supported statements describing functions of genes
Measurement: association by literature curation

Genes (19):
- ATXN3 (ataxin 3)
- CFTR (CF transmembrane conductance regulator)
- EEF1A1 (eukaryotic translation elongation factor 1 alpha 1)
- HDAC6 (histone deacetylase 6)
- MAPT (microtubule associated protein tau)
- MRE11 (MRE11 double strand break repair nuclease)
- NF2 (NF2, moesin-ezrin-radixin like (MERLIN) tumor suppressor)
- NOS2 (nitric oxide synthase 2)
- PDIA3 (protein disulfide isomerase family A member 3)
- PSEN1 (presenilin 1)
- PSMD4 (proteasome 26S subunit ubiquitin receptor, non-ATPase 4)
- RAD50 (RAD50 double strand break repair protein)
- RNF19A (ring finger protein 19A, RBR E3 ubiquitin protein ligase)
- SOD1 (superoxide dismutase 1)
- SQSTM1 (sequestosome 1)
- STUB1 (STIP1 homology and U-box containing protein 1)
- THRA (thyroid hormone receptor alpha)
- UBQLN1 (ubiquilin 1)
- VCP (valosin containing protein)

Gene set: aggresome
An inclusion body formed by dynein-dependent retrograde transport of an aggregated protein on microtubules. (Gene Ontology, GO_0016235)
